# transcription corepressor activity

Organism: Caenorhabditis elegans
Source: Gene Ontology annotations
Aspect: molecular function
Evidence codes: IBA biological aspect of ancestor; IDA direct assay; IEA electronic annotation; IMP mutant phenotype; IPI physical interaction; ISS sequence or structural similarity

A transcription coregulator activity that represses or decreases the transcription of specific gene sets via binding to a DNA-binding transcription factor at a specific genomic locus, either on its own or as part of a complex. Corepressors often act by altering chromatin structure and modifications. For example, one class of transcription corepressors modifies chromatin structure through covalent modification of histones. A second class remodels the conformation of chromatin in an ATP-dependent fashion. A third class modulates interactions of DNA-bound DNA-binding transcription factors with other transcription coregulators.

Genes annotated directly (18):
- athp-1 (PHD-type domain-containing protein): enables, IEA; IBA
- bro-1 (Core-binding factor subunit beta homolog bro-1): enables, IMP (has input rnt-1) PMID:17933794; IMP (has input rnt-1) PMID:18158917
- cir-1 (CBF1-interacting co-repressor CIR N-terminal domain-containing protein): enables, IEA; IBA
- ctbp-1 (C-terminal-binding protein 1): enables, IDA PMID:18005989; IEA; IBA
- ham-3 (SWI/SNF chromatin-remodeling accessory subunit 1): enables, IMP PMID:32417234
- hcf-1 (Host cell factor homolog hcf-1): enables, IMP (part of response to oxidative stress) PMID:22568582
- hda-1 (Histone deacetylase 1): contributes to, IPI with pop-1, unc-37 PMID:11742996
- hda-2 (Putative histone deacetylase 2): enables, ISS PMID:9531533
- hda-3 (Histone deacetylase): enables, ISS PMID:9531533
- hda-4 (Histone deacetylase 4): enables, ISS PMID:12054517
- hlh-10 (Helix-loop-helix protein 10): enables, IDA PMID:11691930
- pag-3 (Zinc finger protein GFI1 homolog pag-3): enables, IMP PMID:19343207
- pop-1 (Protein pop-1): enables, IDA PMID:11742996
- pos-1 (RNA-binding protein pos-1): enables, IDA PMID:9925644
- sin-3 (Paired amphipathic helix protein sin-3): enables, IEA; IBA
- sma-9 (Transcription factor sma-9): enables, IMP PMID:17397820; IEA
- unc-130 (Forkhead box protein unc-130): enables, IMP PMID:18599512
- unc-37 (Transcription factor unc-37): enables, IDA PMID:11742996; IBA; ISS PMID:11245684

Genes annotated directly: enables, IEA (4):
- bra-2 (MYND-type domain-containing protein)
- hsb-1 (Heat shock factor-binding protein 1)
- phf-32 (Zinc finger PHD-type domain-containing protein)
- bra-1 (MYND-type domain-containing protein)

Genes annotated directly: enables, IBA (18):
- C16C10.4 (putative histone deacetylase complex subunit SAP18)
- egl-27 (Egg-laying defective protein 27;GATA-type domain-containing protein)
- ekl-4 (DNA methyltransferase 1-associated protein 1)
- F10E7.11 (ELM2 domain-containing protein)
- F28F8.7 (ELM2 domain-containing protein)
- fog-3 (Anti-proliferative protein domain-containing protein)
- K04C2.2 (DNA polymerase V)
- lin-40 (DIOX_N domain-containing protein;ELM2 domain-containing protein)
- picd-1 (Pry-1 Interacting and CABIN1 Domain containing)
- rcor-1 (REST corepressor rcor-1)
- saeg-1 (Suppressor of activated egl-4 protein 1)
- sir-2.1 (NAD-dependent protein deacetylase sir-2.1)
- sir-2.4 (NAD-dependent protein deacetylase sir-2.4)
- spr-1 (REST corepressor spr-1)
- T07F8.4 (ELM2 domain-containing protein)
- uri-1 (Unconventional prefoldin RPB5 interactor)
- vhl-1 (von Hippel-Lindau tumor suppressor homolog)
- Y105C5A.1 (ELM2 domain-containing protein)

Identifier: GO:0003714
Synonyms: transcription co-repressor activity
Parent terms: is a transcription coregulator activity
